Organism: Rattus norvegicus
Source: miEAA, GO Annotations indirect mature

microRNAs (2):
rno-miR-18a-5p, rno-let-7a-5p

microRNA set: positive regulation of acinar cell proliferation (GO:1904699)
